Compound: CANDESARTAN
Species: Homo sapiens
Database: Probes & Drugs

Targets (17):
- ABCB11 (ATP binding cassette subfamily B member 11): biochemical pActivity 4.0
- ADORA3 (adenosine A3 receptor): cellular pActivity 6.04
- ADRA2B (adrenoceptor alpha 2B): cellular pActivity 5.59
- ADRB3 (adrenoceptor beta 3): cellular pActivity 5.44
- AGTR1 (angiotensin II receptor type 1): biochemical pActivity 9.92
- AGTR2 (angiotensin II receptor type 2): biochemical pActivity 4.07
- CYP2C9 (cytochrome P450 family 2 subfamily C member 9): cellular pActivity 5.52
- CYP3A4 (cytochrome P450 family 3 subfamily A member 4): cellular pActivity 5.05
- EGFR (epidermal growth factor receptor): cellular pActivity 5.49
- ERBB2 (erb-b2 receptor tyrosine kinase 2): cellular pActivity 5.23
- HTR2B (5-hydroxytryptamine receptor 2B): cellular pActivity 4.8
- HTR2C (5-hydroxytryptamine receptor 2C): biochemical pActivity 4.85
- LTB4R2 (leukotriene B4 receptor 2): cellular pActivity 4.82
- PDE3A (phosphodiesterase 3A): biochemical pActivity 4.89
- PPARG (peroxisome proliferator activated receptor gamma): biochemical pActivity 4.75
- SLC6A2 (solute carrier family 6 member 2): cellular pActivity 5.52
- TBXAS1 (thromboxane A synthase 1): cellular pActivity 5.51
